xanthine phosphoribosyltransferase activity
Candida dubliniensis CD36, Gene Ontology annotations

Catalysis of the reaction: diphosphate + XMP = 5-phospho-alpha-D-ribose 1-diphosphate + xanthine.

Identifier: GO:0000310
Synonyms: xanthine-guanine phosphoribosyltransferase activity
Parent terms: is a purine phosphoribosyltransferase activity
Aspect: molecular function
Evidence codes: IEA electronic annotation

Genes annotated directly (1):
- HPT1 (hypoxanthine phosphoribosyltransferase): enables, IEA
